NONMMUG031741
Mus musculus, miEAA, NPInter mature

microRNAs (8):
- mmu-miR-15a-5p
- mmu-miR-15b-5p
- mmu-miR-183-5p
- mmu-miR-1907
- mmu-miR-195a-5p
- mmu-miR-378a-3p
- mmu-miR-497a-5p
- mmu-miR-96-5p
